Organism: Homo sapiens
Source: GenCC gene-disease validity submissions

Genes (1):
- DNAI2 (dynein axonemal intermediate chain 2): definitive (autosomal recessive, ClinGen) PMID:2147183 PMID:7698982; strong (autosomal recessive, Labcorp Genetics (formerly Invitae)) PMID:18950741 PMID:23891469; strong (autosomal recessive, PanelApp Australia) PMID:18950741 PMID:23261302; definitive (autosomal recessive, Natera)

Disease: primary ciliary dyskinesia 9
Identifier: MONDO:0012906
